Organism: Homo sapiens
Source: Enrichr library Rare Diseases AutoRIF ARCHS4 Predictions
Set type: genes associated with a disease
Resource: https://amp.pharm.mssm.edu/geneshot/

Genes (200):
ABCA7, ABTB1, ADAM8, ADCY7, ADGRE2, ADGRE5, AKNA, ALOX5, AOAH, AP5B1, APBB1IP, APOBR, AQP9, ARAP1, ARHGAP25, ARHGAP27, ARHGAP30, ARHGAP4, ARHGAP45, ARHGAP9, ARHGEF1, ARPC1B, ARRB2, ATG16L2, BCL3,
BTN3A1, C5AR1, CASP4, CCDC88B, CCR1, CD37, CD4, CD48, CD53, CDC42SE1, CFP, CORO1A, CORO7, COTL1, CSF2RB, CSK, CTSS, CYBA, CYTH1, CYTH4, DEF6, DENND1C, DOCK2, DOCK8, DOK3,
DPEP2, EFHD2, EHBP1L1, EHD1, ELF4, EVI2B, FERMT3, FGD3, FGR, FMNL1, FPR1, GBP2, GMIP, GNAI2, GPSM3, GRK2, GRK6, HCK, HCLS1, HLA-A, HLA-B, HLA-C, HLA-E, ICAM3, IKZF1,
IL10RA, IL16, IL17RA, IL4R, IL6R, IRF1, IRF5, IRF9, ITGAL, ITGAX, JAK3, JAML, KLF13, LAPTM5, LCP1, LCP2, LGALS9, LILRA6, LILRB1, LILRB2, LILRB3, LITAF, LRCH4, LRRC25, LSP1,
LYN, MAN2B1, MGAT1, MOB3A, MPEG1, MX2, MYD88, MYO1F, MYO1G, MYO9B, NADK, NBEAL2, NCF1, NCF1B, NCF1C, NCF2, NCF4, NCKAP1L, NFAM1, NFKB2, NINJ1, NLRC5, NOD2, OSCAR, PARP10,
PARVG, PIK3AP1, PIK3CD, PIK3R5, PILRA, PLCB2, PLEKHO1, PLEKHO2, PPM1M, PPP1R18, PRKCD, PSD4, PSTPIP1, PTAFR, PTK2B, PTPN6, PTPRC, RAC2, RASAL3, RASSF5, RELB, RGS14, RHOG, RIN3, RIPOR2,
RNF149, RNF166, RNF19B, RPS6KA1, RUNX3, SASH3, SBNO2, SECTM1, SELPLG, SH3BP1, SHKBP1, SIGLEC9, SIPA1, SIRPB1, SLC15A3, SMAP2, SPI1, SQOR, STAT6, STK40, STX11, STXBP2, SUN2, TAGAP, TAP1,
TBC1D10C, TBXAS1, TCIRG1, TFEB, TGFB1, THEMIS2, TLR2, TLR8, TMC6, TMC8, TNFAIP2, TNFRSF14, TNFRSF1B, TNIP1, TRIM25, TYK2, TYMP, UNC13D, UNC93B1, VASP, VAV1, VSIR, WAS, WIPF1, ZDHHC18

Gene list: Leucocyte adhesion defect
